# MP_ABNORMAL_COGNITION

Organism: Mus musculus
Source: MSigDB 2026.2.Mm, Mammalian Phenotype Ontology

any anomaly in the operation of the mind by which an organism becomes aware of objects of thought or perception; it includes the mental activities associated with thinking, learning, and memory

Members (1239):
Pgam5, En2, Fyn, Parp8, Dock3, Baz1a, Ptger2, Tardbp, Cox7a2l, Il18rap, Ubl7, Gabbr1, Tmprss2, Mybpc3, Mbd1, Pitx3, Wwc1, Crmp1, Trappc9, Stub1, Mir203, Acot3, Ralgapa1, Trib2, Med4,
St8sia2, Mdh1, Arl6ip5, Hdac4, Adcy3, Atp1a1, Ptpra, Cpt1c, Bccip, Crip3, Nr2e1, Copz1, Hrh1, Kcnma1, Cdkl5, Fgf13, Eef1d, Gpr88, Adra1d, Capn12, Gtf2i, Slc44a3, Mbp, Nat8l, Nsun5,
Hif1an, Slc24a2, Abca2, Capza2, Ppfia3, Hnrnph2, Slc9a5, Fabp7, Zfp280c, Kcnj10, Itsn2, Prkcb, Gpr75, Rtl4, Ccnt1, Rfxank, L2hgdh, Gal, Cabp1, Kcnab1, Kptn, Unc45a, Hnrnpc, Cdkal1, Clptm1l,
Coq8a, Abl2, Nxf7, Rac3, Ptchd1, Aspscr1, Pex19, Rps6ka3, Braf, Gm2a, Sypl1, Rora, Maged1, Sardh, Sez6, Lrrn1, Chrnb2, Esr2, Drd1, Atp13a3, Nrxn1, Rtn4r, Homer2, Areg, Tmod2,
Lrrn4, Arsg, Rufy4, Brd7, Tamalin, Jakmip1, Sh3rf1, Grik2, Pebp1, Calm1, Tmem216, Cdk5r1, Tacr3, Sctr, Maz, Tsc2, Fgf14, Pkd2l2, Cecr2, Akt3, Ercc2, Nrsn1, Myo5a, Il33, Gnal,
Iqsec2, Ntrk1, Nemp2, Vdr, Ywhaz, Cacna1c, Plat, Mllt6, Rbfox3, Atg2b, Ap4e1, Dstyk, Crybg1, Ubr1, Asic1, Zbtb20, Marchf6, Sst, Nsg2, Acss2, Mterf2, Atn1, Septin5, Zfp282, Kng2,
Ctnnb1, Cdk5rap3, Fas, Cnr1, Rgs4, Cx3cl1, Ttll4, Abhd13, Zfp521, Kcnt2, Zhx3, Atp9a, Dtnbp1, Rab3gap1, Cnrip1, Zdhhc9, Rin1, Nlrp6, Ppp1r14c, Kcnj6, Bok, Slc17a7, Myg1, Tbx1, Adh5,
Ctsm, Atpaf1, Haao, Adck2, G2e3, Ms4a4a, Man2b1, Prlhr, Epha6, Ncf1, Fam161a, Tasor, Atp13a2, Fhip1b, Arsk, Adora1, Tiam1, Chmp2b, Wee2, Ecrg4, Clstn2, Gnb1, Vdac1, Scly, Oprk1,
Spred1, Gfap, Tbc1d7, Park7, Borcs7, Slc6a3, Fos, Gm15551, Cacng8, Cntnap3, Usp29, Slc8b1, Trim67, Myt1l, Lepr, Fez1, Snhg14, Morc3, Slc24a3, Slc10a5, Tor1a, Pip5k1c, Hdac6, Kmo, Htr5a,
Dcaf12, Cfap57, Tspan7, Gsta4, Hgsnat, Epb41l1, Gjd2, Hecw1, Crbn, Serac1, Unc80, Als2, Stxbp5, Med25, Spg11, Lcorl, Fam3b, Tafa2, Sh3kbp1, Cacna1b, Unc13c, Eml1, Htr1b, Rimoc1, Colec10,
Emd, Cbarp, Fmr1, Cacna1g, Thnsl2, Mdk, Pramel1, Homer1, Sorbs2, Aak1, Gatad2b, Stim1, Parp4, Ttl, Vgf, Mettl14, Ankfn1, Phf6, Retreg1, Thoc6, Nfix, Ksr1, Slc4a1ap, Tor3a, Lynx1,
Itch, Ppie, Rnf44, Xrcc5, Cdk8, Apoe, Actr5, Sla2, Ythdf1, Prkn, Acaa2, Slc25a18, Hmga2, Ryr3, Cbr3, Gpr83, Zdhhc8, Nrgn, Csf1r, Il21r, Nf1, Rasgrf1, P2rx2, Stt3b, Mmaa,
Spn, Pde10a, Npas2, Fbxo9, Slc46a3, Hdc, Oprm1, Hipk2, Tanc1, Sstr2, Eif4h, Mid1, Map2, Galr2, Tram1, Bdnf, Barx1, Kcnq2, Crebbp, Elapor1, Crhr1, Sipa1l1, Neto1, Nqo2, Cdc42ep4,
Plaur, Nhs, Plcb1, Slc4a10, Aspa, Igsf9b, Plcd4, Selenop, Rimkla, Npc1, Clip2, Kcnj15, Gpr6, Lbr, Opa1, Epm2a, Timm8a1, Bnc2, Kif17, Trp53inp2, Thoc2, Hdac2, Pank2, C8a, Gabra2,
Nps, Actl6a, Pla2g6, Tlr3, Spart, Cers1, Stau2, Agtr2, Arid1b, Ppp1r2, Dlg4, Gabbr2, Ablim3, Sorl1, Slc8a2, Tmem176a, Ppp4c, Ghsr, Ntrk2, Tmem59, Or10ad1c, Dnajb3, Wdhd1, Ykt6, Calhm2,
Neu2, Adra1b, Pfn2, Jak3, Prdm12, Rnf135, Mtif3, Dcdc2a, Ndufaf5, Lrpap1, Cry1, Cers5, Camk2b, Kif21b, Zfyve19, Krt86, Cadps2, Psmc5, Stim2, Snap25, Hprt1, Comt, Phyhipl, Zfp503, Setd2,
Scn1a, Ntm, Arx, Usp31, Atm, Kansl1, Fxyd6, Cyp21a1, Hfe, Chl1, St3gal4, Dgkb, Eif2ak4, Cdyl2, Myo10, Sppl3, Ptprf, Mrgprb2, Elmod2, Stxbp1, Slc2a5, Ccdc14, Lrfn2, Tti2, Immt,
Foxb1, Adora2a, Pah, Cerkl, C3, AU040320, Ccl2, Washc4, Gnb1l, Taok2, Add2, Eif2a, Itsn1, Ebna1bp2, Cpe, Susd4, Acad8, Exoc1, Sun2, Hhatl, Cenpt, Kl, Cd47, Zc2hc1a, Icam5,
Ppl, Ncor1, Cttnbp2, Fzd9, Cib3, Lrrc4b, Pald1, Camkk1, Thrb, Gripap1, Tacr1, Hexb, Nos1, Dtx1, Btg1, Gpr37l1, Ehmt1, Ckmt1, Msi2, Tmem108, Tlr13, Adarb2, Lin28b, Chst14, Clcn3,
Clptm1, Lypd1, Chp2, Efna3, Il2ra, Fzr1, Marveld1, Gnpat, Pcdha2, Camkk2, Gad2, Xkr4, Zfp451, Begain, Tomt, Stx1a, Kalrn, Adgrb1, Akap5, Tubg1, Marchf3, Tuba1a, Eif4g1, Lama1, Hcn1,
Mrps12, Pafah1b1, Itpr3, Kcnn2, Cstdc2, Ptprd, Ppt1, Tcf4, Ube3a, Ip6k3, Dlgap1, Gjc2, Iqgap1, Hsd11b1, Cox4i1, Lrrc7, Thop1, Atp1a3, Idua, Ftsj1, Nptx2, Trpc1, Prkcg, Ndn, Htr4,
Nae1, Zbtb12, Atad2b, Nlgn2, Galr1, Gigyf2, Doc2a, Ubqln2, Trex1, Zgrf1, Wasf1, Rnf19a, Mon1a, Ankle2, Btbd9, Idnk, Auts2, Srbd1, Dlat, Hlcs, Mgat1, Gprin3, Kctd16, Ngf, Champ1,
Nedd4l, Carf, Mfng, Mtnr1b, Fads1, Bcl2l15, Gria2, Prex1, Trh, Mrps5, Mapk11, Syn1, Mapt, Timp3, Kdm3b, Nxn, Wfs1, Fa2h, Mapk1, Rimklb, Sorcs3, Atxn3, Ppfia4, Chn1, Usp54,
Kcnd3, Prdm5, Fgf23, Vcp, Bace1, Zfyve26, Dcx, L1cam, Relch, App, Npsr1, Gria4, Chrna2, Tet1, Tox2, Rps23rg1, Ephb2, Dipk1c, Cers6, Alg6, Vamp4, Gnai1, Serpini1, Cybb, Dnal4,
Arhgap32, Pdyn, Ndrg4, Gtf2ird1, Tmem225, Oxt, Ube2a, Cyb561, Hormad2, Cth, Ddc, Nhlrc1, Mmp9, Actmap, Bltp2, Septin14, Rnf13, Cdc27, Kmt2d, Armcx1, Rybp, Lrrtm1, Slc17a5, Ckb, Arhgef9,
Htr1a, Hmbox1, Npy1r, Rgs14, Bnip1, Kcnq3, Gars1, Dbn1, Prg4, Lrp8, Synpo, Arhgap44, Aldh2, Trim66, Trmt10a, Notum, Gdi1, Chd8, Brinp1, Zfyve27, Il1r1, Bex3, Prkaa2, Tspan6, Slc9a1,
Sertad3, Slc18a2, Gpr139, Timp2, Zmiz2, Tmem132e, Satb1, Rnf103, Crocc, Pten, Dguok, Tmprss6, Cbx5, Kif4, Nxph3, Map1b, Pdcd6ip, Mboat2, Krt8, Nr2f1, Tmtc2, Gpr85, Cdh2, Lpar5, Ipo8,
Trpc4ap, Zyg11b, Radil, Cystm1, Arc, Drd2, Rogdi, Prkab1, Dapl1, Ntan1, Arhgef6, Rab19, Hspb2, Amdhd2, Ptprg, Oprl1, Gabra1, Pcsk9, Pde4b, Pkn2, Elovl4, Trpv1, Uggt1, Notch3, Foxo6,
Grm5, Matr3, Nacc1, Cdk12, C7, Ddx24, Plau, Tmprss9, Tmem67, Fnip1, Dcaf5, Ttbk1, Atp8b1, Wdr45, Mettl15, Gmppa, Erc2, Cnksr2, Pspc1, Ttll13, Cav1, Cdc14b, Nono, Git1, Tmem35a,
Hdgfl3, Sipa1l2, Tph2, Rasa3, Thra, St3gal5, Sfxn1, Tmem240, Grm8, Grm7, Ncoa1, Gabrb3, Ifit1bl2, Nrn1, Bach2, Elovl5, Dgkh, Ncs1, Aff2, Syt9, Mylip, Arhgap11a, Mecp2, Sgsh, Gnptab,
Disc1, Fpr3, Pcdh9, Ppp1r9b, Cyp27b1, Pex5l, Or5an6, Pstpip2, Abi2, Htr2c, Tbck, Eif4ebp2, Per2, Nars2, Cartpt, Ctnnd2, Nab2, Src, Sowaha, Foxred2, Zc3h14, Tyw1, Shank3, Cacnb3, Lifr,
Nos3, Ccl3, Ptma, Th, Slc6a7, Syngap1, Chst10, Ipo7, Snx14, Otc, Lep, Gm5134, Ppp1r1b, Camkv, Atp2b1, Pgap4, Slc5a5, Ncam1, Tbx22, Gdf5, Ap1s2, Poc5, Prickle1, Csmd3, Cyp19a1,
Il17ra, Creb1, P2rx5, Fer, Gpr153, Penk, Garem2, Pik3r4, Nexmif, Dele1, Tnf, Crx, Cpeb3, Rapgef2, Rnf180, Art1, Ptms, Atxn7l1, Rorb, Jade2, Npr2, Ppp2r5c, Htt, Grin2a, Bbs4,
Tdp1, Fgd3, Atrx, Ubn2, Pdzd8, Trim47, Eps8l2, Ky, Pde1b, Isca1, Fxr2, Kcnb1, Ube2j2, Nrdc, Slc25a15, Sptb, Ccdc124, Adra2c, Tmem14a, Grin1, Wars1, Tbc1d30, Srcin1, C1ql3, Pomk,
Sox2, Gpr141b, Lrit3, Epdr1, Vps13b, B3gat1, Chchd10, Prkacb, Shank2, Lzts1, Kdm5c, Prkag2, Bcl2l2, Ncam2, Ghr, Slc6a1, Ptprz1, Gabrb1, Plppr5, Grin2b, Caskin1, Trmt1l, Mapk8ip2, Kcnj11, Atp6v1b1,
Ftl1, Gria1, Gnas, Ngfr, Zfp219, Gmfb, Sh3gl2, Eif4a2, Zfp142, Bnipl, Foxn1, Dlg3, Tg, Fzd3, Rnf223, Apba2, Slc18a3, Atp1a2, Nipal3, Nr4a2, Lnpep, Frmd3, Trf, Cacna2d1, Dscam,
Rab39b, Adcy2, Opalin, Mbd5, Rps6ka5, Vrk3, Elovl6, Syn3, Cyrib, Dgcr8, Esr1, Gnao1, Drd4, Pomc, Tcf20, Trarg1, D16Ertd472e, S100a1, Slc25a1, Ube3c, B4galt2, Kcnip3, Crem, Sox21, Cntnap2,
Csnk1g1, Chrd, Uhrf2, Zfp39, Frmd5, Tanc2, Rnf115, Zic2, Gabrd, Canx, Mstn, Prmt8, Tnik, Skap2, Gbx1, Cct3, Prrt2, Agtpbp1, Slc6a9, Ccdc9b, Nbea, Zdhhc7, Fosb, Fndc3a, Ric8a,
Dyrk1a, C2cd2l, Nrg3, Rnf10, Eftud2, Fzd1, Adam11, Slc6a8, Dnajc5b, Apmap, Dennd5b, Ids, Asb7, Plxna4, Nedd9, Car8, Gabra5, Fuca1, Cpne6, Sp4, Ephb1, Gabrg2, Dpp9, Tenm1, Zfhx2,
Fancm, Nlgn1, Kcnb2, Rtraf, Cul4a, Map2k7, Dffa, Dytn, Zbed4, Sema3f, Srr, Cited4, Fam20c, Ralbp1, Foxd4, Supt16, Ptpn4, Kifc1, Mbnl2, Fam120a, Pak3, Vdac3, Shank1, Chrna7, Neurl1a,
Pgbd5, Drd3, Kcnh3, Igf2bp1, Rarb, Tox3, Kcne1, D630045J12Rik, Dync1li1, Foxp2, Mrpl3, Pdxp, Stard10, Hspa4, Vldlr, Adcy1, Gabrb2, Npy2r, Babam1, Ctsa, Sf3b2, Nlk, Ubqln4, Upf3b, Dhx16,
Insyn1, Shisa7, Pogz, Aaas, Cfap418, Plaat5, Plcb4, Arl2bp, Abcd4, Atp6v1c1, Hivep2, Limk1, Tent5a, Cyfip1, Rhoq, Tulp4, Arg2, Kctd12, Atp6v1b2, Baiap2, Nsd3, Ddhd2, Ppp4r2, Atp6v0b, Slc9a6,
Lamp5, Zdhhc13, Gal3st1, Rps20, Asns, Grm4, Mgst2, Cdh23, Depdc1a, Frrs1l, Grn, Pigk, Ubac2, Slc12a5, Neurod2, Hrh3, Gprasp2, Tex36, Discn, Adnp2, Il6, Kcnab2, Clock, Slc18a1, Arih1,
Celf6, Cd5l, Nlgn3, Aqp1, Slc17a6, Map6, Zfp710, Pcp4, Nav2, Tnc, Pfdn1, Spire1, Acsm1, Acmsd, Lhx8, Stx16, Cplx2, Camkmt, Zdhhc5, Ccdc88a, Folh1, Klf9, Mchr1, Cebpd, Chrna4,
Ctnna2, Nsmf, Tafa5, Nectin4, Lhx5as1, Aga, Abhd4, Chrm3, Grin2d, Zfp804a, Kcnt1, Sez6l, Kif3b, Egr1, Adnp, Slc12a6, Eya3, Hdac1, Camk4, Dnmt1, Zfhx4, Ccr5, Phf8, Dlgap2, Coa8,
Abhd17c, Slitrk2, Svbp, Bmp3, Ophn1, Grm1, Fcsk, Apbb1, Tube1, Ifng, Slc2a1, Tppp, Omd, Ank2, Tpp1, C1ql1, Reln, Sirt4, Syk, Lgals3, Tpgs2, Itm2b, Ldlr, Pbx3, Csk,
Adipor1, Tm4sf20, Cyp7a1, Trim61, Rab11fip4, Slitrk4, Ankrd65, Adk, Aadacl4, Vim, Kif1b, Atxn1, Dcaf11, Gsk3a, Bpifb4, Grid2, Gsk3b, Nrep, Syt4, Kcna6, Enpp1, Fam53c, Glrb, Tsx, Cyb5d2,
Uqcrc1, F2, Prss55, Eid1, Uroc1, Gatm, Slc6a4, Apod, Amph, Slc1a1, Adcyap1, Srgap3, Tbr1, Dnmt3a, Atg4b, Rab3ip, Prrt1, Nphp1, Arsa, Slc17a8, Mpst, Per1, Tmed6, Bmp10, Otub1,
Lsamp, Prss2, Cdh18, Tmco1, Cnih2, Rps7, Adcyap1r1, Avpr1a, Clcn1, Crtc1, Xpo4, Mapk3, Npas3, Morc2a, Foxe3, Usp38, Adap1, Myh1, Bzw2, Npy, Psap, Gtpbp2, Txlna, Rgs7, Atp7b,
Son, Cyp4b1, Nrcam, Rai1, Ccr2, Kynu, Psen1, Minar2, Dlgap4, Il4i1, Dscaml1, Pak5, Focad, Camk2a

Exact source: MP:0014114
